Organism: Homo sapiens
Source: Enrichr library Virus-Host PPI P-HIPSTer 2020
Set type: human proteins that interact, or are predicted to interact, with a virus or viral protein
Resource: http://phipster.org/

Genes (12):
ARHGEF4 GRB2 SFN SRC STAT1 STAT3 YWHAB YWHAE YWHAG YWHAH YWHAQ YWHAZ

Set: Human rhinovirus A19 2A
